Organism: Homo sapiens
Source: Harmonizome dataset Pathway Commons Protein-Protein Interactions
Set type: interacting protein
Association: protein-protein associations from low-throughput or high-throughput protein-protein interaction data
Measurement: association by data aggregation

Genes (87):
PEG10 KCTD3 CACYBP ARNT RNF31 COX4I1 TBK1 HNF4A UBE2K CSTF1 XIAP IRAK2 GABPA ABCB6 AP1B1 HTRA2 TRAF1 TRAF2 KCTD10 SSRP1 MAML2 USP13 IRAK1 RBCK1 UFM1
EEF1A1 NEDD4L UBL4A NPLOC4 ZNF746 BAK1 TAF1 NR4A1 SLC25A47 LTBR RLIM DNM1L BEX3 BIRC8 BIRC2 TCAF1 CDC40 TOLLIP BAG6 MAX UBC NT5DC2 ANKRD13A BIRC5 TNFSF14
TANK UFD1 ELAVL1 E2F1 FAF2 SMC1A ABCE1 GOLGA3 MDM2 NEDD8 BIRC3 GMPPB ITCH CASP9 HSPD1 DZIP3 TRAF6 SMC3 HLA-B PRKCD BIRC7 MCL1 WRNIP1 BIRC6 GSK3B
MAGED1 TMEM11 APAF1 AREL1 CYLD MALT1 MYC LIMCH1 OGDH TRAF3 NAIP TOM1L1

Gene list: DIABLO
diablo, IAP-binding mitochondrial protein. This gene encodes an inhibitor of apoptosis protein (IAP)-binding protein. The encoded mitochondrial protein enters the cytosol when cells undergo apoptosis, and allows activation of caspases by binding to inhibitor of apoptosis proteins. Overexpression of the encoded protein sensitizes tumor cells to apoptosis. A mutation in this gene is associated with young-adult onset of nonsyndromic deafness-64. Alternative splicing results in multiple transcript variants encoding different isoforms. [provided by RefSeq, May 2013] (NCBI Entrez Gene Database, 56616)
Link: http://www.ncbi.nlm.nih.gov/gene/56616
